Organism: Homo sapiens
Source: Alliance of Genome Resources disease annotations
Evidence codes: IAGP association of genotype and phenotype; IEA electronic annotation

Associated genes (10):
- DYM (dymeclin): implicated, IAGP
- RAB8A (RAB8A, member RAS oncogene family): implicated via orthology, IEA based on SEC4 (Sce)
- RAB8B (RAB8B, member RAS oncogene family): implicated via orthology, IEA based on SEC4 (Sce)
- RAB13 (RAB13, member RAS oncogene family): implicated via orthology, IEA based on SEC4 (Sce)
- RAB10 (RAB10, member RAS oncogene family): implicated via orthology, IEA based on SEC4 (Sce)
- RAB12 (RAB12, member RAS oncogene family): implicated via orthology, IEA based on SEC4 (Sce)
- RAB3D (RAB3D, member RAS oncogene family): implicated via orthology, IEA based on SEC4 (Sce)
- RAB3B (RAB3B, member RAS oncogene family): implicated via orthology, IEA based on SEC4 (Sce)
- RAB3C (RAB3C, member RAS oncogene family): implicated via orthology, IEA based on SEC4 (Sce)
- RAB3A (RAB3A, member RAS oncogene family): implicated via orthology, IEA based on SEC4 (Sce)

Further genes annotated to more specific terms (1):
- RAB33B (RAB33B, member RAS oncogene family)

Disease: Dyggve-Melchior-Clausen disease
A spondyloepimetaphyseal dysplasia characterized by clawed fingers, platyspondyly of the spine, abnormalities of the iliac crest, intellectual disability and mucopolysaccharide in the urine that has material basis in homozygous or compound heterozygous mutation in the DYM gene on chromosome 18q21.
Identifier: DOID:0111167
Synonyms: DMC; DMC disease; Dyggve-Melchior-Clausen syndrome; Dyggve-Melchior-Clausen syndrome X linked; pseudo-Morquio disease type I
Parent terms: is a autosomal recessive disease; is a spondyloepimetaphyseal dysplasia; is a intellectual disability; is a syndrome; is a Dwarfism
Child terms with annotated genes: Smith-McCort dysplasia (11)
